Organism: Homo sapiens
Source: miEAA, NPInter mature

microRNAs (1):
- hsa-miR-219a-5p

microRNA set: NONHSAG022836
